developmental and epileptic encephalopathy 93
Homo sapiens, Alliance of Genome Resources disease annotations

A developmental and epileptic encephalopathy characterized by delayed psychomotor development, early-onset refractory seizures, and impaired intellectual development that has material basis in heterozygous mutation in the ATP6V1A gene on chromosome 3q13.31.

Identifier: DOID:0112275
Synonyms: DEE93; IECEE3; infantile or early childhood epileptic encephalopathy 3
Parent terms: is a autosomal dominant disease; is a developmental and epileptic encephalopathy
Evidence codes: IAGP association of genotype and phenotype

Associated genes (1):
- ATP6V1A (ATPase H+ transporting V1 subunit A): implicated, IAGP
